Organism: Homo sapiens
Source: ChEA3 tissue library, ovary
Content: genes co-expressed with the factor in samples of this tissue

Co-expressed genes (300):
TRIB1, RP11-759L5.2, RP11-313E4.1, AC104076.2, AC068137.13, RP11-30K9.7, BTG2, AC114755.4, HNRNPH1P3, RP11-104D3.2, RP11-215P8.1, RNF19BPY, RP3-406A7.1, RP11-329A14.2, NR4A2, RP11-429H5.1, CTC-512J14.7, RP11-481K9.4, RPLP0P11, EEF1A1P7, RP11-388B24.4, EIF5P1, FXYD6P1, ATP5F1BP1, RP11-958J22.2,
HPRT1P2, RPSAP31, RP11-458F8.3, KLF4, NFKBIA, RPL7P5, UBE2NL, RPS15AP25, PPP1R15A, RPL17P51, ATP5PBP7, CTB-85P21.1, RPL7AP38, KLF10, RPL21P6, VDAC2P2, RP11-109P14.8, RP11-361A23.3, ZFP36, DPP3P1, RPSAP28, AC104651.2, CFL1P4, JUN, NFIL3,
GAPDHP51, POTEKP, EIF4A1P6, JUNB, RPL4P3, UBE2D3P2, DDX6P1, PPP1R2P5, RP11-307I14.2, RP11-804H8.5, TNFAIP3, RPSAP11, CST5, KLF5, FOS, NR4A1, RP11-343B5.1, BHLHE40, COX6CP10, DNAJB1, GAPDHP65, EEF1A1P17, DDX3Y, RP3-510O8.3, HSPA1L,
AF131215.1, RAP1BP1, CDC42P6, ZC3H12A, NPM1P49, RPS4XP21, RP11-1036E20.7, ADGRG2, EGR1, NUTF2P7, ING1, ZFP36L1, FOSB, CTD-2501O3.2, GNAI2P1, HS3ST6, MTCO1P53, ARC, RP11-672L10.5, TP53BP2, TECRP2, EGR3, MYL6P2, CLDN6, TAB3P1,
SHC1P1, SUMO1P3, OVOL1, MEMO1P3, CCT4P1, HSPE1P4, MTCO2P22, ENSAP1, AC024592.12, MAP3K8, KLF6, DNALI1, DNAJB4, RYBP, RHEBP2, RP1-28C20.1, PAICSP2, TUBB4BP7, EEF1A1P5, HES1, PGAM1P2, PSMC1P11, CCT5P2, ITPKC, TRAM1,
RPL36AP6, DUSP2, GEM, VTI1BP3, DUSP8, RP11-325O24.2, AC079305.5, MTND4P12, RAB5A, EEF1B2P2, RP11-716A19.3, RP11-253I19.4, RPSAP25, C1DP2, HCG4P8, RP11-168J18.6, RP4-764D2.1, RP11-265G8.3, ACKR3, FTH1P5, MTND2P16, RP4-654C18.1, TPPP3, ELF3, DUSP1,
COX5BP1, AC111200.7, H3-5, CTC-260E6.2, BAG3, GTF2B, RP11-85G20.2, RPL18AP3, CLCF1, EGR2, DNAJA4, RPL36A-HNRNPH2, CSRNP1, TM4SF1, PIGT, FABP3, RP5-934G17.6, ARF6, DAAM1, HNRNPA3P2, RPL31P11, ICAM1, RP11-482L11.1, HSP90AB6P, ATP5PF,
PRPF38AP1, PEX2, RP1-146I3.1, EEF1A1P27, CXCL2, HNRNPA1P56, CFAP77, ATP6V1G1, SLC44A2, PPP1R2P6, CDV3P1, COXFA4L2, NAMPTP1, TCP1P1, ACTR3P3, NFKBIZ, TUBB1P1, PPP1R12BP1, ARL5B, RP11-829H16.2, NCOA2, DYNLRB1, RP11-572M11.2, RP11-538P18.1, RP13-313G19.2,
EIF4HP1, IFT57, MAPK1IP1L, YPEL5, RPS23P7, PDLIM1, TGIF1, NSMCE2, MTATP6P1, UBC, PRPF38A, RGS1, PPIAP22, RP11-447H19.1, BEX4, AC009263.2, NCOA7, ZNF512, NGDN, ACTBP11, RP11-395L14.17, ARF4, HMGN3, KIAA0040, AC108039.1,
RPL4P4, ATP5MF, TAF2, PDYN, PJA1, TCEAL9, CFAP90, CETN2, MRPL2P1, LRATD1, RP11-147K6.2, HMGN2P40, HNRNPH2, CTSV, IQCK, HNRNPCP10, ALAS1, MTND2P31, TFG, CD9, MAML3, NOAZFP, OSER1, DCP1A, MAGED2,
CXCL8, AC004057.1, HNRNPA1P74, RP11-864N7.2, BABAM2, CST1, RPN2, TES, NAMPT, RP11-305L7.5, ZNF331, RP5-1158E12.2, CIMAP3, MORN5, ACTG1P21, S100A11, AL513122.2, FCF1P6, SUMO1, RPL18P13, CD83, IBSP, RP11-28P17.3, MAL, RBM4,
IER3, RTRAF, ARLN, MAGED1, DNAJB1P1, ETFRF1, IRF9, SPCS2P4, RP11-474G23.1, PPP1R15B, VDAC3P1, HNRNPA1P46, CLDND1, BZW1P1, ELF1, IFITM3, KRAS, CTD-2313D3.1, TOB1, RAMACL, ARL14, TUBA1A, HSPA6, CALB1, FAM32A

Transcription factor: ATF3 (activating transcription factor 3)
